Disease: infantile myofibromatosis
Species: Danio rerio
Database: Alliance of Genome Resources disease annotations
Description: A connective tissue benign neoplasm that is characterized by the development of benign tumors in the skin, striated muscles, bones, and in exceptional cases, visceral organs.
Identifier: DOID:0080109
Synonyms: CGF; congenital generalized fibromatosis; juvenile myofibromatosis
Parent terms: is a connective tissue benign neoplasm; is a Myofibromatosis
Child terms with annotated genes: infantile myofibromatosis 1 (1); infantile myofibromatosis 2 (1)
Evidence codes: IEA electronic annotation

Associated genes (1):
- pdgfrb (platelet-derived growth factor receptor, beta polypeptide): implicated via orthology, IEA based on Pdgfrb (Mmu)

Further genes annotated to more specific terms (1):
notch3
